Relations of Homo sapiens ZNF836 in curated interaction databases, through Pathway Commons

ZNF836 interacts with APP (IntAct) [PMID 31413325, 35914814]; ARHGAP24 (BioGRID) [PMID 36168627]; TBCD (IntAct/BioGRID) [PMID 27173435]; TCP11L1 (IntAct/BioGRID) [PMID 27173435]; ZNF562 (BioGRID) [PMID 33961781].